posterior mesonephric tubule development
Homo sapiens, Gene Ontology annotations

The progression of the posterior mesonephric tubule over time, from its initial formation to the mature structure. The posterior mesonephric tubule is an epithelial tube that is part of the mesonephros.

Identifier: GO:0072166
Parent terms: is a mesonephric tubule development
Child terms with annotated genes: specification of posterior mesonephric tubule identity (1)
Aspect: biological process
Evidence codes: IEA electronic annotation; ISS sequence or structural similarity

Genes annotated directly (2):
- WT1 (WT1 transcription factor): involved in, ISS
- OSR1 (odd-skipped related transcription factor 1): involved in, ISS; IEA
